GO term: chemorepulsion of dopaminergic neuron axon
Species: Macaca mulatta
Database: Gene Ontology annotations
Description: The process in which a dopaminergic neuron growth cone is directed to a specific target site in response to a repulsive chemical cue.
Identifier: GO:0036518
Synonyms: chemorepulsion of DA axon
Parent terms: is a chemorepulsion of axon; part of dopaminergic neuron axon guidance
Aspect: biological process
Evidence codes: IEA electronic annotation

Genes annotated directly (1):
- WNT5A (Wnt family member 5A): involved in, IEA
